microRNA set: GO0042462 eye photoreceptor cell development
Species: Mus musculus
Database: miEAA, miRWalk GO mature

microRNAs (9):
mmu-miR-149-5p, mmu-miR-150-5p, mmu-miR-15a-5p, mmu-miR-340-5p, mmu-miR-181a-5p, mmu-miR-20b-5p, mmu-miR-34b-5p, mmu-miR-93-5p, mmu-miR-16-5p
